Cell type: Macrophages, Foot
Species: Mus musculus
Database: singleCellBase
Subtypes: M2 macrophages
Papers: Single-cell transcriptomic analysis identifies extensive heterogeneity in the cellular composition of mouse Achilles tendons
Tissue: Foot

Markers, PMID 32877217 (2):
Mrc1, Ptprc
